Organism: Rattus norvegicus
Source: miEAA, GO Annotations indirect mature

microRNAs (8):
- rno-miR-1-3p
- rno-miR-145-5p
- rno-miR-15b-5p
- rno-miR-16-5p
- rno-miR-29a-3p
- rno-miR-34a-5p
- rno-miR-378a-3p
- rno-miR-98-5p

microRNA set: regulation of mitochondrial membrane potential (GO:0051881)
